microRNA set: RNA secondary structure unwinding (GO:0010501)
Species: Mus musculus
Database: miEAA, GO Annotations indirect mature

microRNAs (37):
mmu-let-7b-5p, mmu-miR-106a-5p, mmu-miR-106b-5p, mmu-miR-1197-3p, mmu-miR-125b-2-3p, mmu-miR-1264-3p, mmu-miR-1298-5p, mmu-miR-149-5p, mmu-miR-15a-5p, mmu-miR-17-5p, mmu-miR-1955-3p, mmu-miR-20a-5p, mmu-miR-20b-5p, mmu-miR-223-3p, mmu-miR-224-5p, mmu-miR-297a-5p, mmu-miR-3057-3p, mmu-miR-3064-5p, mmu-miR-3065-5p, mmu-miR-3083-5p, mmu-miR-3085-3p, mmu-miR-3089-5p, mmu-miR-3095-3p, mmu-miR-3102-3p, mmu-miR-340-5p,
mmu-miR-3473b, mmu-miR-3473d, mmu-miR-5101, mmu-miR-542-3p, mmu-miR-544-5p, mmu-miR-669b-5p, mmu-miR-672-5p, mmu-miR-674-5p, mmu-miR-677-5p, mmu-miR-743b-5p, mmu-miR-802-5p, mmu-miR-93-5p
